Gene set: metallo-sulfur cluster assembly (GO:0031163)
Species: Caenorhabditis elegans
Database: WormEnrichr library GO Biological Process 2018
Set type: genes annotated to a Gene Ontology biological process

Genes (10):
Y39B6A.3, lpd-8, Y54G11A.9, dnj-15, ciao-1, T20B12.7, frh-1, oxy-4, ciao-2B, nubp-1
